CLK1
Homo sapiens, miEAA, NPInter mature

microRNAs (68):
hsa-miR-488-3p hsa-miR-32-3p hsa-miR-6866-3p hsa-miR-154-3p hsa-miR-503-3p hsa-miR-21-3p hsa-miR-543 hsa-miR-141-3p hsa-miR-125b-5p hsa-miR-497-3p hsa-miR-381-3p hsa-miR-18b-5p hsa-miR-186-3p hsa-miR-532-3p hsa-miR-323a-3p hsa-miR-34b-3p hsa-miR-539-3p hsa-miR-26a-1-3p hsa-miR-362-5p hsa-miR-320d hsa-miR-4782-5p hsa-miR-300 hsa-miR-487a-3p hsa-miR-125a-3p hsa-miR-4429
hsa-miR-219a-5p hsa-miR-15b-5p hsa-miR-5688 hsa-miR-188-3p hsa-miR-200a-5p hsa-miR-1197 hsa-miR-4282 hsa-miR-320c hsa-miR-370-3p hsa-miR-320b hsa-miR-4319 hsa-miR-4275 hsa-miR-670-5p hsa-miR-23a-3p hsa-miR-34c-3p hsa-miR-377-3p hsa-miR-493-5p hsa-miR-3167 hsa-miR-26a-2-3p hsa-miR-135b-5p hsa-miR-23c hsa-miR-195-3p hsa-miR-500b-5p hsa-miR-22-3p hsa-miR-4735-5p
hsa-miR-144-3p hsa-miR-590-3p hsa-miR-130a-3p hsa-miR-18a-3p hsa-miR-16-1-3p hsa-miR-4644 hsa-miR-548t-5p hsa-miR-630 hsa-miR-146a-3p hsa-miR-548g-3p hsa-miR-181a-3p hsa-miR-495-3p hsa-miR-124-3p hsa-miR-424-5p hsa-miR-23b-3p hsa-miR-9-5p hsa-miR-1206 hsa-miR-551b-3p
